Autosomal recessive spastic paraplegia type 48
Homo sapiens, Orphanet rare diseases and associated genes

A rare, pure or complex form of hereditary spastic paraplegia usually characterized by a pure phenotype of a slowly progressive spastic paraplegia associated with urinary incontinence with an onset in mid- to late-adulthood. A complex phenotype, with the additional findings of cognitive impairment, sensorimotor polyneuropathy, ataxia, parkinsonism, and dystonia as well as thin corpus callosum and white matter lesions (seen on brain and spine magnetic resonance imaging), has also been reported.

Identifier: ORPHA:306511
Parent terms: is a Lysosomal disease; is a Neurometabolic disease; is a Pure or complex autosomal recessive spastic paraplegia

Associated genes (1):
- AP5Z1 (adaptor related protein complex 5 subunit zeta 1): disease-causing germline mutation(s) (loss of function), PMID:20613862
